Gene set: PMC7454314-supplementary File S2 (Degs) bbaa173.xlsx-Up Regulated-PNA
Species: Homo sapiens
Database: Enrichr library Rummagene signatures
Study: PMC7454314
Set type: gene sets mined from supplementary tables of open-access papers
Resource: https://rummagene.com/

Labelled up (581):
CAMK2B, OTUD4, TLR5, LIN7A, SPATA31C2, TULP2, PKD1L2, OTOF, MGAM, APBB2, MYLK3, RNASE3, SSX2, OR10H1, CDC25A, SIGLEC16, ST3GAL4, GPR63, SLC27A2, ADH1A, CEACAM6, TRIM55, GUCA2B, KCNJ12, USP17L11,
ADGRG3, XCL2, OR4C16, ESRRG, PDE11A, H1-5, SLC51A, CSH2, TAS2R45, PIK3R1, SPACA5, KCNJ18, LILRA6, SSX9P, PRM1, TM4SF20, ERI1, ANKS1B, MS4A4E, HEPH, ZNF852, CYP2A13, SLCO6A1, CLCC1, FOLR2,
RNASE1, ARHGAP11A, RDH12, OR4K15, CGB1, DOCK4, ZNF208, EXO1, USP17L13, CAMKK2, TAS2R31, PSG4, OR10H2, CKAP4, NR2E3, IFI27L1, ARSJ, HMMR, H2AC20, CDKL5, SLPI, IFI27, PCDH20, SYN2, LTB4R2,
SPACA5B, REG3G, GASK1A, ORC6, CASP4, CENPI, SIGLEC24P, CLDN14, TPTE, USP17L28, KCNK16, CTAGE1, GPR141, PCDHGA6, GHRHR, COL6A5, SOCS3, CGB5, GALNT9, INAVA, BPI, SLC1A1, BCAT1, MNS1, CEACAM5,
NTN3, TAS2R20, OPTC, TNFAIP6, IFI27L2, ATP1A2, SIGLEC11, PRMT6, B3GNT5, SIGLEC5, CTAGE9, CR1L, DNAH14, DEFB119, NEIL3, CDC37L1, FMNL3, NXF2B, TECPR2, TRPV6, USP17L17, STK24, SLC28A2, MARVELD2, MMP8,
ZKSCAN7, RGS9, HTRA1, PFKFB2, IL17D, ASPH, LILRB2, TMEM178A, TRIM71, PLP1, ZMYND11, OAS1, PTPN20, NUF2, ADAMTS5, CGB2, PGLYRP1, USP17L29, ANXA3, OLR1, CAMK2N2, QSOX1, LILRB5, SPATA31A7, KIF1B,
USP17L1, ZRANB3, UMODL1, CST8, CAMP, PSG6, PPARG, OMG, KRTAP9-4, H2AC18, RETN, SSX4, CD8B, ZNG1A, CLEC5A, SLC13A3, EFNA2, KIF11, ARMCX4, KCNB1, CDCA3, ADAMTS13, USP17L12, OR51A7, GADD45G,
MCEMP1, CYP1B1, AP5B1, DCC, KCNT2, LRRC27, TAS2R30, PPARA, COL28A1, ZFHX4, ACE, HK3, LILRA3, LMTK1, APOH, AIM2, SULT2B1, CACNG7, PGK2, PNPLA1, ARG1, HBE1, ABCA4, LILRA4, XCL1,
EPHA6, IFITM3, SPAG16, IFITM2, UNC45A, NLRC4, SLC22A4, PCDHA10, PCOLCE2, GGH, CTAGE15, ADGRG2, ACVR2B, OR4C46, TUBA8, CTAGE4, SSX2B, ZNF729, KCNE1, SPATA31A1, OXGR1, SMN1, ZNF107, SSX3, FAM89A,
COL7A1, COL4A5, GIMD1, LMNB1, KCNN3, ADH1B, H2AC21, WNT5A, RASGRF2, ANGPT4, BZW1, RPS6KA1, SPAG1, BCL6, LGSN, SLC7A4, NEXMIF, S100B, BRDT, H2AC19, CGB3, CCNY, USP17L18, FOLR3, H3C15,
RNASE2, TG, CA4, CCPG1, SPATA31A6, LIPN, GTF2H2C, SLC2A14, SPATA31E1, IFNK, EML1, TAS2R43, NEUROD2, FCGR1A, UBC, OLAH, ADAMTS2, IL18R1, TAS2R33, DEFA5, OPN1LW, GCNT7, HPSE, USP17L15, ZNF608,
SEC16B, HS6ST2, LTB4R, HP, GPALPP1, ZNF205, SYNPO2L, USP17L7, WNT4, NAIP, USP17L2, WDR90, RCVRN, TTC24, UPB1, AP3B2, TMEM178B, LILRB1, CYP19A1, KRTAP9-3, PSG8, GAK, ACVRL1, CYP2A6, ADH1C,
KRT77, NNAT, ASL, IRAK3, CTAGE8, PIWIL4, ELANE, GH2, USP17L10, SLC1A3, GJA10, PSG3, ECI2, HOMER3, FBXW11, PCDHA3, APOBR, PLA2G1B, ARID1A, SSX8P, DPPA5, OGFOD2, USP17L24, MIA2, KRTAP9-8,
LHB, PGM5, ZNG1C, OR2A7, LCE1E, XCR1, NXF2, ATF3, ZDHHC19, TSN, FGF12, GPR83, OPN1MW, HOXC8, USP17L8, GRB10, KLK9, CEACAM1, CLEC4D, USP17L6P, SIGLEC1, USP17L22, POPDC3, FGD4, BTNL9,
SLC2A3, TPTE2, KREMEN1, GPER1, IGSF3, SIPA1L2, SIGLEC14, CSHL1, SMN2, MAPK14, TAS2R19, TNFSF11, SSX5, SIGLEC10, SNX24, OR10T2, ALDH1A2, PLBD1, BICDL2, CASP5, ARL5C, H3C14, SSX7, DMD, NSUN7,
SSX6P, ATP2B3, OAS3, ITIH5, RAB36, COL17A1, PSG1, MS4A4A, PDE10A, EYA4, HORMAD1, ABI2, GH1, ANKRD22, INSL3, WNK3, PDZRN4, EIF4G1, WDR17, SLC26A8, ACTN2, NR5A1, INTU, TRIM6, ZNF91,
KRTAP9-7, SPATA31A5, USP17L20, PPIP5K2, HSD11B1, TAS2R46, CENPM, INSL6, CR1, FCGR1BP, C1QB, SPATA31A3, ICAM5, SOFU1, TDRD9, TSBP1, FBXO48, VNN1, CEACAM21, KCTD16, KCNC3, ITLN1, FHOD3, INPP5F, C1QC,
CDCA2, KIRREL2, OPLAH, GALNT14, MMP9, KIF20A, NKAIN2, SSX1, BUB1, UGT2A1, USP17L26, IL22RA2, ITLN2, PKD2L1, OLFM4, G0S2, SYNGR2, ARMCX3, XKR5, UNC79, MANSC1, SULT1B1, TMEM232, H3C13, CSH1,
TCN2, CHDH, ADM, MSR1, HPR, MCTP2, CYSTM1, GTF2H2C_2, CEACAM7, MAP3K20, USP17L21, KRTAP9-2, HMGCLL1, OR10H5, CCR2, SPATA31C1, SLC9A5, CHRM3, LDLRAD3, PPP1R3B, CADPS, CYB5R2, LDHC, GPR84, BMX,
KCNG3, BCKDHB, USP17L5, USP17L3, USP17L25, TTC39A, KRTAP9-9, GTF2H2, CGB7, PCDH1, BEX2, PRKAR1A, PLSCR1, FOXM1, RAD51C, SERPING1, SIGLECL1, MYBPC3, USP17L27, TFAP2A, SSX4B, LCE1C, PLEKHG5, GTPBP1, OPN1MW3,
PKMYT1, CTSG, CD8B2, USP17L4, PFKFB3, LONRF3, GYG1, RBPMS, RBMS2, RXFP1, KCNQ2, HEPACAM, CACNA1E, BEX1, ZNG1E, LHX6, TAS2R36, RFX2, CTAGE6, MAZ, DNAJC25-GNG10, USP17L19, OPN1MW2, NEDD4, ZNF438,
TEAD4, CDK5RAP2, SVEP1, ARFGAP3, FKBP7, CYP2A7, CGB8, OR52B2, PSG9, ANO5, NTNG2, BIRC5, ZNG1B, CASP7, CD177, DNAJC25, REG3A, ZNG1F, LILRA2, KRTAP27-1, CCR5, LIMK2, F5, IL1R1, PSG7,
LCE1B, RSPH9, CCDC83, TAGLN3, POMP, ACSL1, WDR62, OR2A4, TIFAB, SLC39A12, ZWINT, ACSM1, DYSF, ALPL, ZNF99, SOX17, EDARADD, CUX1, MPO, ANKRD34B, PDGFRA, LTF, HR, USP17L30, ADCY1,
LILRA1, C3AR1, CEP170, KRTAP9-6, MTF1, TAS2R50
